absent third pharyngeal arch artery
Mus musculus, Mouse Genome Informatics, Mammalian Phenotype annotations of single-gene genotypes

failure to develop or absence of the third pharyngeal arch artery

Identifier: MP:0030335
Synonyms: absent third aortic arch artery; absent third branchial arch artery; absent third PAA; third pharyngeal arch artery agenesis; third pharyngeal arch artery aplasia
Parent terms: is a abnormal third pharyngeal arch artery morphology; is a absent pharyngeal arch arteries

Genes whose perturbation gives this phenotype (4):
- Pax9 (paired box 9): Pax9<tm1Rbal>/Pax9<tm1Rbal> PMID:34615475
- Rdh10 (retinol dehydrogenase 10 (all-trans)): Rdh10<trex>/Rdh10<trex> PMID:21305688
- Ripply3 (ripply transcriptional repressor 3): Ripply3<tm1Sjt>/Ripply3<tm1Sjt> PMID:21177346
- Tbx1 (T-box 1): Tbx1<tm1Bld>/Tbx1<tm1Bld> PMID:11242049; Tbx1<tm1Bld>/Tbx1<tm5Bld> PMID:16914493
